Set: TE-441-T
Species: Homo sapiens
Database: Harmonizome dataset COSMIC Cell Line Gene CNV Profiles
Description: disease: rhabdomyosarcoma (Cell Line Ontology, CLO_0009303)
Set type: cell line
Association: gene-cell line associations by copy number variation of gene across cell lines
Measurement: copy number variation by microarray

High copy number (1):
ZNF217

Low copy number (2):
RHD, CNTNAP3B
